# Advanced Uveal Melanoma

Organism: Homo sapiens
Source: DisGeNET, all sources
Class: Neoplastic Process

Score below 0.1, mostly text-mined (13):
BRCA1 CTLA4 GNAQ HGF IGF1 MET MAP2K7 PTEN BAP1 HDAC9 CD274 COASY DNER

UMLS: C4725092
